# hexose transmembrane transport

Organism: Rattus norvegicus
Source: Gene Ontology annotations
Aspect: biological process
Evidence codes: IEA electronic annotation

The process in which hexose is transported across a membrane. Hexoses are aldoses with a chain of six carbon atoms in the molecule.

Genes annotated directly: involved in, IEA (5):
- Slc2a12 (solute carrier family 2 member 12)
- Slc45a2 (solute carrier family 45, member 2)
- Slc5a10 (solute carrier family 5 member 10)
- Slc5a11 (solute carrier family 5 member 11)
- Slc5a9 (solute carrier family 5 member 9)

Further genes annotated to more specific terms (36):
Slc2a8, Cd2ap, Rab4b, Slc2a7, Slc5a4b, Slc2a9, Slc2a10, Slc2a5, Slc27a1, Pdzk1ip1, Dhrs7c, Acacb, Drd1, Slc26a5, Hnf1a, Septin7, Trarg1, Zdhhc7, Slc5a4, Slc2a3, Fabp1, Enpp1, Slc2a2, Sgcb, Ctns,
Naglt1, Slc2a4, Slc27a4, Sesn2, Tsc2, Slc2a1, Slc45a1, Slc5a1, Tsc1, Slc5a2, Slc5a3

Identifier: GO:0008645
Parent terms: is a monosaccharide transmembrane transport
Child terms with annotated genes: fructose transmembrane transport (7); fucose transmembrane transport (2); galactose transmembrane transport (4); mannose transmembrane transport (1); hexose import across plasma membrane (30); D-glucose transmembrane transport (36)
